Compounds and their targets, Probes & Drugs
Organism: Homo sapiens

Rac-2q: CMA1 (biochemical pActivity 7.41)
PD128761: CMA1 (biochemical pActivity 7.46); CTSG (biochemical pActivity 5.43)
TPC-806: CMA1 (biochemical pActivity 7.66); CTSG (biochemical pActivity 7.28)
CH 5450: CMA1 (biochemical pActivity 8.52); CTRC (biochemical pActivity 7.47)
compound 7f [PMID: 29191554]: CMA1 (inhibitor; biochemical pActivity 8.05)
TY-51469: CMA1 (inhibitor; biochemical pActivity 8.15)
JNJ-10311795: CMA1 (inhibitor; biochemical pActivity 8.3); CTSG (biochemical pActivity 7.42)
NK3201: CMA1 (inhibitor; biochemical pActivity 8.6)
Chemerin-9 (149-157): CMKLR1 (agonist; biochemical pActivity 7.88; cellular pActivity 8.02); CMKLR2 (agonist; biochemical pActivity 9.0; cellular pActivity 7.5)
resolvin E1: CMKLR1 (agonist; biochemical pActivity 7.95)
[3H]resolvin E1: CMKLR1 (agonist; biochemical pActivity 7.95)
LC52-0332: CMKLR1 (antagonist; biochemical pActivity 5.24)
CMKLR1 antagonist 1: CMKLR1 (antagonist; biochemical pActivity 7.44; cellular pActivity 7.44)
compound 14f [PMID: 35063894]: CMKLR1 (antagonist; biochemical pActivity 7.92; cellular pActivity 6.36)
ChemR23-IN-1: CMKLR1 (cellular pActivity 6.55)
OSTN (81-102): CMKLR2 (agonist; biochemical pActivity 6.18)
VU0514009: CMKLR2 (cellular pActivity 5.88); CMKLR1 (cellular pActivity 8.7)
ML229 Analog: CNA1 (biochemical pActivity 5.45)
ML229: CNA1 (biochemical pActivity 5.64)
ML229 Analog: CNA1 (biochemical pActivity 5.64)
ML189 Analog: CNA1 (biochemical pActivity 5.99)
PIP3: CNGA2 (antagonist)
PMID26560530-Compound-50: CNKSR1 (biochemical pActivity 5.48)
PD150456: CNR1
PD150458: CNR1
olorinab: CNR1 (agonist; biochemical pActivity 5.0); CNR2 (agonist; biochemical pActivity 8.21; cellular pActivity 8.21; drug target)
AM1710: CNR1 (agonist; biochemical pActivity 6.44); CNR2 (agonist; biochemical pActivity 8.17)
SAD448: CNR1 (agonist; biochemical pActivity 7.03; drug target); CNR2 (biochemical pActivity 8.46)
AM2201: CNR1 (agonist; biochemical pActivity 7.42); CNR2 (agonist; biochemical pActivity 7.23)
LENABASUM: CNR1 (agonist; biochemical pActivity 7.49); CNR2 (agonist; biochemical pActivity 6.77); TNF (inhibitor)
VIP36: CNR1 (agonist; biochemical pActivity 7.66; cellular pActivity 8.12)
AB-5'F-BUTINACA: CNR1 (agonist; biochemical pActivity 7.73)
AZD-1940: CNR1 (agonist; biochemical pActivity 7.93); CNR2 (agonist; biochemical pActivity 9.06)
JWH 018: CNR1 (agonist; biochemical pActivity 8.0; cellular pActivity 8.05); CNR2 (agonist; biochemical pActivity 8.5; cellular pActivity 8.17); FABP1 (biochemical pActivity 7.24)
O-1812: CNR1 (agonist; biochemical pActivity 8.5)
LEVONANTRADOL: CNR1 (agonist; biochemical pActivity 8.54)
MDMB-FUBINACA: CNR1 (agonist; biochemical pActivity 8.56); CNR2 (agonist; biochemical pActivity 9.89)
[3H]HU-243: CNR1 (agonist; biochemical pActivity 8.58); CNR2 (agonist; biochemical pActivity 10.2)
AM841: CNR1 (agonist; biochemical pActivity 8.94; cellular pActivity 8.24); CNR2 (biochemical pActivity 8.5; cellular pActivity 8.26)
AM11542: CNR1 (agonist; biochemical pActivity 9.96); KDR (biochemical pActivity 8.89)
